Organism: Homo sapiens
Source: Harmonizome dataset Reactome Pathways 2014
Set type: pathway

Genes (9):
- WEE1 (WEE1 G2 checkpoint kinase)
- CHEK1 (checkpoint kinase 1)
- ATRIP (ATR interacting protein)
- ATR (ATR checkpoint kinase)
- CDK1 (cyclin dependent kinase 1)
- CCNB1 (cyclin B1)
- CHEK2 (checkpoint kinase 2)
- ATM (ATM serine/threonine kinase)
- CDC25C (cell division cycle 25C)

Set: G2/M DNA damage checkpoint
Link: http://www.reactome.org/PathwayBrowser/#/R-HSA-69473
